KLC4 (Homo sapiens): relations recorded in curated interaction databases

KLC4 interacts with ABI3 (IntAct/BioGRID) [PMID 25416956]; AKAP9 (BioGRID) [PMID 30217970]; ANAPC2 (BioGRID) [PMID 34079125]; APEX1 (BioGRID) [PMID 28986522]; APP (BioGRID) [PMID 21244100, 21832049]; ARMC5 (BioGRID) [PMID 35687106]; AZIN1 (IntAct/BioGRID) [PMID 26186194, 28514442, 33961781]; BRK1 (BioGRID) [PMID 33961781]; CARMIL1 (BioGRID) [PMID 22939629]; CASK (BioGRID) [PMID 30217970]; CBY1 (IntAct/BioGRID) [PMID 27173435]; CDK9 (IntAct/BioGRID) [PMID 26496610]; CDR2 (IntAct/BioGRID) [PMID 27173435]; CEP43 (IntAct/BioGRID) [PMID 26638075]; CEP57 (IntAct/BioGRID) [PMID 32296183]; CEP57L1 (IntAct/BioGRID) [PMID 25416956]; CFTR (IntAct) [PMID 36012204]; CHRNA9 (IntAct/BioGRID) [PMID 26186194, 28514442, 33961781]; CLIP2 (IntAct/BioGRID) [PMID 26496610]; CLSTN1 (BioGRID) [PMID 33961781]; COG6 (IntAct/BioGRID) [PMID 28514442, 33961781]; COIL (IntAct/BioGRID/HPRD) [PMID 16713569]; COPB2 (BioGRID) [PMID 22863883]; CUL4A (BioGRID) [PMID 32235678]; DDX6 (BioGRID) [PMID 30217970].
KLC4 interacts with DIAPH1 (BioGRID) [PMID 22863883]; DPF2 (BioGRID) [PMID 28533407]; ENTHD1 (BioGRID) [PMID 33961781]; EPB41L2 (IntAct/BioGRID) [PMID 26496610]; ERBB2 (IntAct/BioGRID) [PMID 35384245]; EZH2 (BioGRID) [PMID 24457600]; EZR (IntAct/BioGRID) [PMID 29568061]; FGFR1 (IntAct/BioGRID) [PMID 35384245]; FHIP1A (IntAct/BioGRID) [PMID 34882091]; FHIP2A (IntAct/BioGRID) [PMID 34882091]; FHIP2B (IntAct/BioGRID) [PMID 34882091]; HDAC2 (BioGRID) [PMID 30737378]; HMGCS1 (BioGRID) [PMID 19953087]; HNF4A (BIND) [PMID 14988562]; HOOK1 (BioGRID) [PMID 28718761]; HOOK2 (IntAct) [PMID 34882091]; HOOK3 (BioGRID) [PMID 28718761]; HVCN1 (BioGRID) [PMID 33961781]; IARS2 (IntAct/BioGRID) [PMID 26496610]; INS (BioGRID) [PMID 32457219]; INSYN1 (BioGRID) [PMID 33961781]; KATNAL1 (IntAct/BioGRID) [PMID 25416956, 32296183]; KBTBD4 (BioGRID) [PMID 33417871]; KIF14 (IntAct/BioGRID) [PMID 26496610]; KIF2B (IntAct/BioGRID) [PMID 28514442, 33961781].
KLC4 interacts with KIF5A (BioGRID) [PMID 22939629, 26344197]; KIF5B (IntAct/BioGRID) [PMID 22939629, 26344197, 26496610, 35271311]; KIF5C (BioGRID) [PMID 26344197, 35271311]; KLC1 (IntAct/BioGRID) [PMID 22863883, 22939629, 26496610, 28514442, 33961781, 35271311]; KLC2 (IntAct/BioGRID) [PMID 22863883, 26496610, 30217970, 35271311]; KLC3 (IntAct/BioGRID) [PMID 26496610, 33961781]; KPNA2 (BioGRID) [PMID 21988832]; KPTN (IntAct/BioGRID) [PMID 26186194, 28514442, 33961781]; KRT13 (IntAct/BioGRID) [PMID 25416956]; KRT15 (IntAct/BioGRID) [PMID 25416956]; KRT16 (IntAct/BioGRID) [PMID 32296183]; KRT19 (BioGRID) [PMID 34079125]; KRT31 (IntAct/BioGRID) [PMID 25416956, 32296183, 33961781]; KRT33B (IntAct/BioGRID) [PMID 32296183]; KRT34 (IntAct/BioGRID) [PMID 32296183]; KRT39 (BioGRID) [PMID 33961781]; KRT8 (BioGRID) [PMID 34079125]; LAMTOR1 (BioGRID) [PMID 34079125]; LMTK2 (IntAct/BioGRID) [PMID 35384245]; MAPT (IntAct) [PMID 35063084]; MCM3AP (IntAct/BioGRID) [PMID 26496610]; MEF2A (IntAct/BioGRID) [PMID 26496610]; MEOX2 (IntAct/BioGRID) [PMID 25416956]; MTOR (BioGRID) [PMID 35271311]; MYCL (IntAct/BioGRID) [PMID 28514442, 33961781].
KLC4 interacts with MYCN (BioGRID) [PMID 35013218]; NAA40 (BioGRID) [PMID 35271311]; NDEL1 (BioGRID) [PMID 30217970]; NECAB2 (IntAct/BioGRID) [PMID 25416956, 32296183]; NLN (IntAct/BioGRID) [PMID 26496610]; NTRK1 (BioGRID) [PMID 25921289]; NUCB1 (BioGRID) [PMID 22939629]; NUP43 (IntAct/BioGRID) [PMID 26186194, 28514442, 33961781]; NUP62 (BioGRID) [PMID 33961781]; OSBPL5 (IntAct/BioGRID) [PMID 26496610]; PARP16 (IntAct/BioGRID) [PMID 26496610]; PCM1 (BioGRID) [PMID 30217970]; PDE4DIP (BioGRID) [PMID 25416956]; PKP2 (BioGRID) [PMID 30217970]; PLEK2 (BioGRID) [PMID 35831314]; PLEKHA4 (BioGRID) [PMID 31091453]; PLXNA3 (IntAct/BioGRID) [PMID 26496610]; POC5 (IntAct) [PMID 30845169]; PRC1 (BioGRID) [PMID 30217970]; PRPS2 (BioGRID) [PMID 33961781]; PUF60 (IntAct/BioGRID) [PMID 26496610]; RAB11A (BioGRID) [PMID 34079125]; RBM14 (BioGRID) [PMID 30217970]; RET (BioGRID) [PMID 30217970]; RUFY1 (BioGRID) [PMID 22863883].
KLC4 interacts with S100A2 (BioGRID) [PMID 33961781]; S100P (BioGRID) [PMID 33961781]; SERTAD1 (IntAct/BioGRID) [PMID 32296183]; SFN (IntAct/BioGRID) [PMID 36931259]; SLC16A9 (IntAct/BioGRID) [PMID 25416956]; SYNE4 (IntAct/BioGRID) [PMID 25416956, 26186194, 28514442, 33961781]; TADA2A (IntAct/BioGRID) [PMID 25416956]; TCEA2 (BioGRID) [PMID 17643375]; TGOLN2 (IntAct/BioGRID) [PMID 29568061]; TRAK1 (BioGRID) [PMID 33961781]; TRAK2 (IntAct/BioGRID) [PMID 26186194, 28514442, 33961781]; TRIM67 (BioGRID) [PMID 36215168]; TRIP6 (IntAct/BioGRID) [PMID 26186194, 28514442, 33961781]; TSC1 (IntAct/BioGRID) [PMID 21653829]; UBE2O (BioGRID) [PMID 36273042]; UMPS (IntAct/BioGRID) [PMID 26496610]; USHBP1 (IntAct/BioGRID) [PMID 25416956]; YWHAB (IntAct/BioGRID) [PMID 17353931, 24255178, 28514442, 33961781, 35271311, 36931259]; YWHAE (IntAct/BioGRID) [PMID 17979178, 30217970, 35271311, 36931259]; YWHAG (IntAct/BioGRID) [PMID 17353931, 28514442, 33961781, 35271311, 36931259]; YWHAH (IntAct/BioGRID) [PMID 17979178, 28514442, 33961781, 35271311, 36931259]; YWHAQ (IntAct/BioGRID) [PMID 17353931, 28514442, 33961781, 35271311, 36931259]; YWHAZ (IntAct/BioGRID/HPRD) [PMID 15324660, 17353931, 28514442, 33961781, 35271311, 36931259]; ZNF343 (IntAct/BioGRID) [PMID 32296183]; ZRANB1 (BioGRID) [PMID 35944360].